Organism: Mus musculus
Source: Rat Genome Database disease ontology annotations
Evidence codes: IMP mutant phenotype

Genes annotated directly (1):
- Raf1 (Raf1 proto-oncogene, serine/threonine kinase): IMP PMID:23391722

Further genes annotated to more specific terms (4):
Fat4, Ccbe1, Adamts3, Abca3

Disease: Lymphangiectasis
A transient dilatation of the lymphatic vessels.
Identifier: DOID:9002335
Synonyms: Lymphangiectasia
Parent terms: is a lymphatic system disease
Child terms with annotated genes: Intestinal Lymphangiectasis (3); Congenital Pulmonary Lymphangiectasia (1)
